Phenotype: dorsal nerve cord development variant
Species: Caenorhabditis elegans
Database: WormBase phenotype annotations
Description: Variations in the progression of the anatomical structures that consist of processes of ventral cord motor neurons that send commissures to the dorsal side, as well as processes of certain head and tail neurons, over time from initial formation to mature structure compared to control (Wormatlas).
Identifier: WBPhenotype:0000539
Parent terms: is a neuropil development variant

Genes whose perturbation gives this phenotype (3):
- coq-1 (All trans-polyprenyl-diphosphate synthase PDSS1): (RNAi) WBPaper00036704
- nid-1 (Nidogen): (RNAi) WBPaper00003979
- unc-5 (Netrin receptor unc-5): (allele) WB:WBVar00142936; (allele) WB:WBVar00142997
